Organism: Homo sapiens
Source: GenCC gene-disease validity submissions

Genes (1):
- AXIN2 (axin 2): supportive (autosomal dominant, Orphanet) PMID:23838596

Disease: AXIN2-related attenuated familial adenomatous polyposis
Identifier: MONDO:0018426
